AC1NRCGS
Homo sapiens, DSigDB

Evidence: Therapeutic Target Database

Inhibitor (14):
ALDH2, IMPDH2, HSD17B4, BLVRA, DLD, AHCY, AKR1A1, GSR, HMGCR, SORD, HSD17B1, DHPS, MGAM, GALE
